Organism: Homo sapiens
Source: Harmonizome dataset HMDB Metabolites of Enzymes
Set type: metabolite
Association: protein-metabolite associations by manual literature curation
Measurement: association by literature curation

Genes (42):
PLA2G12B, PLSCR3, ABHD4, PLD4, PEMT, CEPT1, PISD, PLSCR2, ATP8B4, ATP8A2, ATP10D, PLSCR5, PLA2G1B, PLSCR4, ATP11C, PLTP, PEBP1, ATP8B1, ATP9A, PLD2, ATP11A, PLA2G5, ATP8A1, PLA2G10, ATP8B2,
PLA2G2F, PLA2G2E, SELENOI, PLSCR1, NAPEPLD, PLA2G4A, PLD1, PLA2G4B, ATP11B, ATP10A, PLA2G6, PLA2G2D, PLD3, PLA2G3, ATP8B3, PEBP4, ATP10B

Gene list: PE(14:0/18:4(6Z,9Z,12Z,15Z))
Link: http://www.hmdb.ca/metabolites/HMDB08832
